Relations of Homo sapiens NPR1 in curated interaction databases, through Pathway Commons

NPR1 interacts with ATF7IP (IntAct/HPRD) [PMID 15231748]; MTDH (BioGRID) [PMID 22199357]; MYC (IntAct) [PMID 21150319]; NCSTN (IntAct/DIP) [PMID 18942891]; NPPA (BioGRID/HPRD) [PMID 1660465, 12547834]; NPPB (BioGRID/HPRD) [PMID 1660465, 7901875, 15709752]; NPPC (BioGRID) [PMID 1660465]; PRKACA (BIND) [PMID 10581150]; PRKG1 (BioGRID/HPRD) [PMID 12855709]; PSEN1 (IntAct/DIP) [PMID 18942891]; TGOLN2 (BioGRID) [PMID 35696571]; UBE2D2 (BioGRID) [PMID 28322253].